Disease: severe congenital neutropenia 10
Species: Homo sapiens
Database: Rat Genome Database disease ontology annotations
Description: A severe congenital neutropenia characterized by infantile onset of neutropenia, which may be associated with bacterial infections, including skin abscesses and that has material basis in compound heterozygous mutation in the SRP68 gene on chromosome 17q25.1.
Identifier: DOID:0061351
Synonyms: Neutropenia, severe congenital, 10, autosomal recessive; SCN10
Parent terms: is a severe congenital neutropenia; is a autosomal recessive disease
Evidence codes: IAGP association of genotype and phenotype

Genes annotated directly (1):
- SRP68 (signal recognition particle 68): IAGP from OMIM
